GO term: NAD-cap decapping
Species: Saccharomyces cerevisiae S288C
Database: Gene Ontology annotations
Description: Cleavage of the 5'-NAD-cap of an RNA. The NAD-cap is present at the 5'-end of some RNAs in both bacetria and eukaryotes. While it promotes RNA stability in bacteria, it promotes RNA decay in eukaryotes.
Identifier: GO:0110155
Parent terms: is a RNA decapping
Aspect: biological process
Evidence codes: IBA biological aspect of ancestor; IDA direct assay; IMP mutant phenotype

Genes annotated directly (5):
- RAI1 (decapping nuclease): acts upstream of or within, IMP PMID:33139726 | involved in, IBA
- RAT1 (ssRNA exonuclease RAT1): involved in, IDA PMID:35173156
- DXO1 (Dxo1p): acts upstream of or within, IDA PMID:33139726; IMP PMID:33139726 | involved in, IBA
- NPY1 (NAD(+) diphosphatase): acts upstream of or within, IMP PMID:33139726
- XRN1 (chromatin-binding exonuclease XRN1): involved in, IDA PMID:35173156
